Organism: Homo sapiens
Source: ChEA3 tissue library, cervix
Content: genes co-expressed with the factor in samples of this tissue

Co-expressed genes (300):
ZNF567, RPS6P20, TMEM130, PAK3, ZNF843, SLC7A7, SVOP, E2F3P2, SCARF1, SLC11A1, PRND, PABIR3, ZNF253, SPACA9, WDR17, ATP6V0D2, PCDHA5, RP11-113I24.1, BNIP3P37, MRPL57, CCL5, TLR10, CHST5, ZNF20, LAIR1,
LIMS1, RPLP0P2, RSPH3, CALCRL, LAMTOR5, ATP1A4, TBC1D27P, ZNF724, SENP2, ZNF713, SOX11, SLC60A1, ST8SIA4, DOCK8-AS1, ZNHIT1, PDGFA, LILRA6, TRIP4, GPR85, FCN1, RAMAC, MYO1F, KCNG4, ALOX5AP, ST18,
TMEM266, DEMA1, CFAP97D1, AMD1P4, PILRA, RP11-691N7.6, FERMT3, GTF2IRD2, CKLF, KCNJ2, UBTFL9, RP5-1000K24.2, LCP2, INIP, HCLS1, SLC24A4, TRAPPC4, CACNG2, AC111200.2, PSTPIP1, RUBCN, PTPN6, IPO5P1, SENP7, TRIM69,
IGSF6, AS3MT, TBXAS1, HAMP, LIPT1, NSRP1, AIF1, ITGAX, PLAUR, ARHGDIB, TSLIG1, RAB21, TYROBP, GABARAPL2, CD28, TBCCD1, DZANK1, ATP5PF, FYB1, CD3D, FCRL2, RP11-771F20.1, PTPN2, LCP1, DOCK8,
ZNF90, IGHVII-30-43, IL7R, GPRIN3, THEMIS2, RIT1, RP11-586D19.1, CD22, ZNF429, DMC1, RGS18, TCF23, ZNF99, LYPD5, LY96, GLRX, RABGEF1, PTPRC, PNLIPRP1, TMEM106A, IFNGR1, AC073055.2, ZNF677, GMFG, CD53,
SELENOK, ZRSR2, SDC3, LAMTOR3, SH3BGRL3, RPL3P4, FAM9C, CKLF-CMTM1, STARD10, AP006285.1, AP006285.2, CLEC2B, TPRKB, KLRB1, SERPINB9, TMEM108, NEUROD2, RP11-229P13.2, CNOT4, C6orf141, SPN, SNX22, LRRC69, TNFSF14, FPR1,
RHOH, ATAD3C, RNF13, GMFB, OTUD1, IRF2, EVI2A, DLEC1, RP13-198D9.4, SELENOH, COMMD6, TREM1, ZNF793, AQP9, IL5RA, CTSS, CYTIP, CIRSR, RGS10, MGC2752, TAF3, RP11-382D8.5, CXCL14, USP9Y, NCF2,
MEFV, MRPS33, SCLT1, EVI2B, CLEC7A, CCR1, COX17, RPS20P22, PCDHGA8, CYBB, FCAR, CYSTM1, LITAF, RUNX3, ZNF829, CYTH4, PRSS27, CPPED1, ANKRD44, TMBIM4, MAST1, NAMPTP1, ZNF880, COX16, CYP1A2,
C8orf34, HSD17B11, FCGR3A, VAV1, DDX50P1, ZDHHC8BP, NPFFR1, VPS29, KCNA7, NRBF2, LY6G5C, TLCD3B, PLEK, TNFSF13B, CD47, HLA-DMA, CARD16, ZPR1, BCDIN3D, PLA2G4C, RP11-346I3.2, PKNOX1, SDCBP, USHBP1, RASSF5,
HCST, CASP4, AC017079.4, LSM3, MTND4P30, KCNJ3, RPL36AL, DIRAS2, RPL3P12, MAEA, MYL10, C2orf81, GNLY, B2M, ARHGAP25, NCALD, ZC3H12D, G0S2, CCDC174, CD8A, CLEC4A, TMEM35B, AGXT, RP11-631M6.2, TIPE3,
NR1I3, ITIH5, RGS2, MS4A2, PSENEN, SLA, VAMP8, STX8, ZFR2, AL592183.1, CD58, GPR65, LYZ, SERPINA1, FBXO6, LYN, PDCL3, CLEC4E, CD14, UPB1, CD84, RPL21, MTRNR2L3, WDR93, ELF1,
ARHGAP15, ZNF430, MAFF, NMI, AC009967.3, ZNF302, AC090602.2, NLRP3, HNRNPA3P6, PHACTR1, CCDC24, CSF3R, SYT5, CSF2RB, GPM6A, ZNF273, NEDD4L, UBXN2A, SDHD, RPL34, JAML, MR1, RP5-859M6.1, CTB-63M22.1, DEPDC4

Transcription factor: SP140L (SP140 like nuclear body protein)
